Organism: Homo sapiens
Source: ENCORI (starBase), predicted sites supported by Argonaute CLIP-seq

Targets (2079):
NAA40, CSRNP3, DYNLL2, SH2B3, ACVR1, C2CD2L, FEM1B, FNBP4, TIMM10B, AJUBA, BLOC1S6, TRMT11, DDI2, PERP, ZNF592, CCNG2, CYRIB, CD9, SOX4, BICC1, MTMR9, MYH10, TM2D2, GOLM1, SMCR8,
MPHOSPH9, JCAD, BOD1L1, PHLDB2, AEBP2, ASF1A, POMP, SP4, HYCC1, PCNX1, YAP1, FHIP2A, RAB6B, STK38L, SLC67A2, MINDY2, MAN1A1, CDK12, ZNF236, TWSG1, ARL1, OSBPL2, KIFBP, CAV1, SSBP2,
ITGB8, BLOC1S4, STAG2, TUB, CHD6, WWTR1, PTP4A1, C4orf46, KCNJ14, ABL2, SEPTIN3, BZW1, ANKS1A, BAZ2A, HMGCS1, NFIX, ZFC3H1, ADAM10, BNIP2, CLIC4, YAE1, VPS54, IGF2, PCDHA8, TLE4,
KITLG, ZNF451, PRKCB, FBXO21, USP54, MLF2, GNAI1, PIK3C2B, RAB14, ATP6V1A, RBBP8, RUBCN, RYBP, CNOT11, APBB3, BCAP29, LAPTM4A, NUDT21, TMEM70, TSNAX, AIMP1, FEM1C, ZNF599, FAM8A1, RNPC3,
LBR, PRRC2C, EGR3, AP1G1, FBXW11, DDX47, SLITRK5, LZIC, SPCS2, RB1CC1, MAPRE2, RBL2, ST13, ARL5B, TICAM2, CREBL2, ZNFX1, MTMR10, LDLR, SETD7, DEDD, ZNF175, CAPN15, GLCE, PARP9,
DHX15, RABGAP1, BNC2, PDE1C, SVIP, CLNS1A, STARD4, GNG12, DSP, ZC3HAV1, PRRC1, CEP120, STAU2, PAFAH1B2, HMGN1, NAP1L1, COX7A2L, MAP4K4, CD93, FAM168A, LPIN1, CLDND1, C1orf35, TMF1, DAP3,
RPL15, ENPP4, TSPYL1, TOLLIP, SEC31A, PLP2, RTF1, ZNF664, ZNRF3, RBM27, IDS, GABRB2, SFPQ, GXYLT1, ZYG11B, SCOC, PSMB2, UBR1, TBC1D20, CLASP1, PRKAG2, ARID1B, SELENOT, C1orf198, GTPBP2,
AFG2A, CLDN1, TWF1, CEP97, NSD3, TRIP10, PTEN, LRP12, SIAH2, GDA, STK35, SCRN1, TACC1, MAL2, B3GLCT, RBMS1, STOX2, SLC2A12, ERN1, FAM89A, TBL1XR1, TNPO1, AL358472.7, IFNAR1, MGST3,
SLC6A15, USP44, VAPA, AC068547.1, RNF103, FBXL3, UBE2C, PLD1, BMPR2, LIMCH1, HMGXB4, MTPN, PNN, STK17B, NCOA2, SACM1L, TAOK3, SSH1, GAB1, SEC63, TRIM23, CHAC1, ZNF805, RBM24, EIF4E,
RNF138, GTF2A1, SMC2, CPNE1, NNT, SRSF1, WAC, TRIM36, ZNF655, RAB8B, ZNF207, MIS12, FAXC, SPTBN1, PIK3R1, MCL1, CHRDL1, CALM1, MARK1, GJC1, DUS4L-BCAP29, ZBTB35, KLF3, MED14, STXBP6,
ENAH, PPFIBP1, TMEM267, MTMR2, UBXN7, REEP3, GRK3, MRPL43, NFE2L3, DYNC1I2, ECH1, CUL2, RMND5A, DERL2, MED28, PDE12, JMJD1C, PPP2R1B, TPD52, ABI1, PLEKHB2, ERO1A, UBE2A, DDX54, MYLIP,
LPL, DCP1A, RBM25, MRPL42, COX5A, RPS6KB1, IP6K2, ZNF503, VCL, MFAP3L, TIGAR, ABI2, PHC3, CPEB3, MAP3K7, CTXN1, CTDSPL2, SDHAF4, MACF1, GNB4, KPNA4, LYST, MED6, TIMM9, PPM1L,
CACNG3, SRC, CNOT1, RC3H2, VSTM2A, MTNAP1, PAICS, HOXA10, IER5L, KCTD12, SYNJ2BP, PPP1R9A, MTX2, SMC5, SREBF2, SHCBP1, AKAP11, PAN3, SIX4, SH3RF1, PRDM4, UBE2J1, SMUG1, NUP43, ETAA1,
C1D, SMAD5, NRN1, PCDHAC1, TGFBR1, SRI, PON2, LIMD1, MEX3B, EIF4A2, ZDHHC21, ARF6, ATP2B1, UBE2V2, PRMT2IP, UGDH, ROBO1, ELK4, BLMH, BSG, SBNO1, SUN1, DICER1, SSH2, AUNIP,
UBL3, ISCA1, BCL11A, ADCY7, ARPC2, SORT1, FBXL7, LRATD2, PCDH9, SLC44A5, TRIP11, FAF2, ZCCHC3, PRTG, SLC39A9, PHLDA1, SF1, UGCG, WASL, MTF1, MCAM, G3BP2, LRRC8B, RORA, MOSPD2,
GOLGA5, CCND2, SENP1, CCND1, NF1, CSDE1, MIA2, NIPA1, ACTR2, ABHD5, HERC3, UBE4A, PFKP, INO80D, CDC42BPA, ZNF624, PKD2, MECOM, CREB1, ATP6V1G1, SEPHS2, KATNAL1, FBXO33, ZDHHC2, CAMTA1,
PPP3CA, POGZ, ANKRD17, ZBTB41, ZNF367, RLIG1, MOB1A, CANX, EN2, SYT1, SETX, QSER1, NKIRAS1, PSAT1, SPRY1, CCNB1, IFITM2, FOXK1, STRAP, ERI1, ASCC3, SMAD4, GNPNAT1, NETO2, SOX11,
GSK3B, PLIN2, EIF5A2, IRF2BPL, EIF3J, CSRNP2, AC012184.2, FAM135A, CCNF, HIVEP2, TBC1D9, SLC25A36, ZNF468, MAML1, BRD1, PUM1, KMT2D, XPOT, PGRMC2, KANK1, IFFO2, NCK2, PRDM2, HMMR, ZSCAN25,
DDX19A, CCSER2, BBX, TAF3, SEMA3D, ADAMTSL1, PFDN2, LMBR1, MTCL2, GABRB3, MBNL3, TLK1, ELAVL2, CDK13, SLC5A3, PCDHA7, FAM168B, EMP1, RAP2C, GINM1, PCDHA4, HELZ, IMPACT, SEMA3C, SORCS2,
RFK, ITSN2, TNFRSF10B, SNX16, ABCC5, JRKL, MIER3, SMAD3, ZC3H13, UXS1, CREB3L2, MSMO1, SEC22C, SHISAL1, CEP15, TAOK2, DNAJC13, KMT2A, AL135905.2, PPP1CB, TPD52L2, ELOVL6, TIPE3, FAM76B, SOX7,
KLF9, FHL3, ARMC8, MTMR6, MAP2K1, API5, OTUD3, CNTN1, NIPBL, EIF2A, RNF150, HERPUD1, MYO6, RAB4A, UTRN, BCL9, IL1R1, LUM, ZBTB11, NCK1, TSLIG3B, PRPSAP2, SESTD1, LPGAT1, PEX2,
PTBP3, PGK1, XRN1, STRN, TRA2A, DENND1B, PRKAA1, MAGT1, PSD3, TET1, TMEM64, ZFHX4, MMRN1, ZNF445, RAB6A, GATAD1, EAF1, CCDC93, NUP50, SRSF6, ASAP1, STK38, SFXN5, NCSTN, MRTFB,
PSMA4, ATP11B, FGD4, GPATCH8, MYO5A, FGD5, APLN, ARID2, PCDHA13, MFAP3, PARM1, SMG1, POLR2K, BLOC1S5-TXNDC5, EFCAB14, DKK1, PDE10A, SRD5A1, BET1, FNIP1, LTV1, GIT2, HSP90AA1, POPDC1, LRPPRC,
UBXN2A, ZBTB10, LDB2, GCH1, RBM7, DDX5, PLAG1, TNS1, OAS2, EPDR1, RASA1, CYTH1, RAP2A, PHF6, MINK1, TNKS2, CYBRD1, BNIP3L, SOCS1, TRIM33, ZDHHC20, TMX3, TTC39C, ELP5, FAM114A1,
ZNF780A, BPNT2, NUFIP2, SOD2, SPRING1, KIF5C, DYNLT1, DORIP1, NCR3LG1, CBFB, RAC1, VMP1, SSR3, HTATIP2, ECPAS, MSH6, ARSB, TRIM71, ZNF275, RNF2, UVRAG, RRN3, LUC7L2, ANO6, ZNF264,
ZFHX3, PPP6R3, RBM26, WEE1, ZNF770, PDE4D, HS2ST1, KIDINS220, DLGAP1, CEBPA, ATP9A, ACLY, RAB21, H2AZ2, PCDH1, TAF7, LMNB1, ARHGAP5, STAG1, TFPI2, PDCD6IP, WDCP, SNX18, MTR, SLC35G1,
RGMB, TRIM9, ANKRD28, NFE2L2, PODXL, GPCPD1, CPD, E2F7, SPATA2, TIMP2, PIK3C2A, SCARB2, DDIAS, EEA1, PCDHA6, STIM1, ERH, RO60, NR4A3, FAM199X, CXCL8, CAPN7, MRPL24, ABHD13, ITGA4,
VPS41, SPRED2, ZC3H12C, NPAT, VCPIP1, ACVR1C, MXI1, ANKRD33B, AFDN, SKA2, CTTNBP2, TARDBP, PCDHA11, RBM8A, GLS, SLC23A2, SESN3, PCMTD1, HDLBP, SOX5, RAB12, FOXP2, CERS6, CDC37L1, EXOC5,
SRSF11, C2CD2, NAA30, ETF1, ACER2, ICMT, KCNJ3, NUP98, GCC1, PTBP2, MMD, NOTCH2, NFIB, IRF2BP1, MRPS16, KIF3A, YWHAB, CCDC90B, KPNA3, ATP1B1, MOSMO, EHD4, MZT1, PLCB1, GREM1,
PKN2, SLC38A2, CCNG1, UBR5, PRKCE, MEX3C, ZNF24, NUAK1, IRF2BP2, MED12L, AC118553.2, SLC17A7, EI24, PSAP, ATRNL1, SLC30A6, PHTF2, TNFSF11, HMGB1, RASEF, MSL3, ROCK1, PRP4K, UBE3A, MIDN,
KCTD20, FMC1-LUC7L2, MED13, NRP2, PHYHIPL, SRF, UNKL, ZNF644, CNST, SPEN, ZFP91, ELK3, LCOR, CD46, ZNF460, SYNGR2, SH3D19, SYNRG, GPATCH2L, CD44, ABLIM1, RFX7, SLC1A2, RRM2B, YRDC,
DLC1, LARP4B, PBX3, PLAGL2, EIF4G2, SECISBP2L, CALD1, FAM174A, TEAD1, DIDO1, MYL12A, NHLRC2, GDF11, DDHD2, STAU1, CNOT6L, TMX4, SUV39H2, NRIP1, PLPP6, PDCD4, ARL5A, CCN3, NUCKS1, VPS13B,
BEND7, TNFRSF21, KIAA1191, CRIM1, SLC6A6, ARCN1, STC1, FAM120AOS, PABPC4L, PALS1, FMR1, ITM2B, TMEM168, ZDBF2, RRP15, SLC39A10, OTULIN, SP2, ONECUT2, CBX5, RGS4, PPFIA2, PRNP, ADIPOR2, ZMYM2,
TSHZ1, EFR3A, EPS15, ZNF318, GALNT3, PCDHA9, PDK4, SLMAP, UTP15, KIF1B, REST, SERTAD2, OSBP, RC3H1, TRIM22, PURB, CXADR, KIF21A, EIF1AD, RHOC, BMAL2, LYSMD3, SNX2, TEK, PUM2,
FLCN, DCUN1D4, ACADSB, EPAS1, PGM3, RAD50, TXNDC5, TBC1D4, YTHDF3, GPR137C, SLX4, NABP1, ADAM9, TMEM98, NPC1, USP34, PAIP1, ARHGEF12, EPM2AIP1, DNTTIP2, CAP1, CCPG1, FGF13, ZKSCAN1, CRBN,
LIFR, L1CAM, PPIP5K2, MIB1, PURA, ZIC5, FRAT2, FRMD6, GOLT1B, P2RX4, B3GALNT2, ZNF106, ATXN1, ZNF587, FAM177A1, PCDHA1, CDC25A, VGLL3, BBS10, NEFL, EYA4, CD2BP2, PEBP1, TSC22D2, GNPTAB,
PTAR1, SNX27, BTG1, SCD, ZMPSTE24, LONRF2, VGLL4, CEP192, SMIM13, RIMS4, GALNT16, B4GALT6, HDAC3, TRIM11, STMN1, MAT2B, ERBIN, PATL1, SAMD9L, SEPTIN9, CKAP2, USP22, SNTB2, PPP2R2A, B2M,
FDFT1, TMED7, LAMP3, C2CD5, LPP, NAGK, DNAJB1, HEY1, SUMF1, CDCA4, ZMAT2, ANKRD46, FKBP4, TMEM161B, PPARA, CCDC50, ETNK1, VPS4B, PSPC1, SLC30A7, STOM, GTF2A2, SMAD2, CPEB4, SLC16A9,
CD69, SPART, SRSF3, IFRD2, WIPI2, OIP5, ADD1, PLS1, PBRM1, PNRC2, TOP2A, PIM2, NCAPD3, FRS2, ING1, RLIM, C11orf58, SEPTIN7, FSTL1, CDC23, SPIN4, MID1, CDK4, LRRC59, C5orf24,
DLG3, R3HDM4, AC013717.1, TAF13, UBN1, ZNF148, DCTN4, PEAR1, CHORDC1, SPG21, TIPARP, ZFYVE26, PPP2CB, PCDHAC2, ARF4, IFIT5, SAR1A, CCDC92, FYTTD1, CDC42SE1, LIMA1, MED17, DCUN1D1, SAMD12, TRIOBP,
NUS1, DPY19L1, ACTN4, ATF7, UNG, SGTB, STK39, IPO7, MPZL1, RNF152, HEXB, PCDHA3, SGK1, ID2, TXNRD1, ALG10B, ZNF680, ALG10, SLC36A1, NDC1, FEZ2, FZD5, MYADM, MAP1A, MGAT5,
AP1S1, EPHB4, BTBD3, FBXO31, CLCC1, ZCCHC2, DIP2B, RBBP4, MICAL2, CNTNAP4, GASK1B, LOX, GPRC5B, ELL2, TMED5, ZNF462, SEC23A, MYNN, MORC3, LYRM4, SAMD9, ATP1B3, NRP1, RNF182, CRYZ,
CACUL1, DCN, VBP1, RCOR1, RALGAPB, HPS5, LUC7L, NARS1, RBM28, GPAT3, N4BP2, ITGAV, PPM1B, HSDL1, TGOLN2, MYCT1, ABHD10, RAB2B, TNRC6C, RPN2, TMEM178A, ABCD3, TRIM3, NAV1, TIMELESS,
YOD1, HDAC2, RTL10, DDX21, SLC22A23, ENPP5, PTPN12, PRKAA2, FKTN, MBD2, PLEKHA2, GLUD1, SON, KLHL15, SMURF2, SKIL, HNRNPC, RICTOR, TAOK1, ARRDC1, ZNF430, BMP2K, SYNCRIP, RNF220, LTBP1,
C21orf91, GALNT13, KBTBD2, TGIF2, MAFG, PBXIP1, AC015813.2, RPRD1A, REV3L, AFF4, BTG3, CCNH, ANKRD29, ZBTB38, AC244197.3, MYO10, SEL1L3, MAP3K20, ANTXR2, CREB5, PRPF40A, NEDD1, ZNF697, PDS5B, SLC2A13,
GDI2, TP53INP1, ZNF652, EGR1, VAMP4, WDR72, XIAP, TGFBR2, POLR2H, BMI1, TMEM144, RBBP6, RAI14, FUT4, ZBTB20, AK4, PIGK, PDGFA, ATRX, SLK, DESI2, HIVEP1, MME, CPSF6, DBR1,
ZFPM2, ZXDB, ATP13A3, WDR3, NUDT4, PRKAR1A, DNAJC10, TELO2, SUMO2, RECQL, GNG2, MAST4, YTHDF1, KDM6B, FPGT, MYLK, SERBP1, LRP1B, CHUK, ADGRD1, GPBP1, LRRFIP1, ZCCHC24, DDHD1, SLC26A2,
CDC50B, RNF19A, ALG9, KRR1, EIF2AK2, ANXA7, STK11, SLC25A13, KIF3C, MDFIC, PLEKHA3, THUMPD1, DDX3X, MEGF10, IBTK, ZBTB43, SELENOS, PCBP1, TET3, TMOD3, MAPK1, BTF3L4, FXR2, PRRG4, SGMS2,
TDG, RPL7, ELAPOR2, SNX3, CLINT1, TMEM181, VPS36, MEX3A, FGF5, PPME1, SRP9, RELN, RAB11FIP4, SLC7A1, SLC38A1, SYTL4, ASXL1, GAS7, FXR1, RAB3GAP2, EGFR, SLC36A4, NDFIP2, PPP1R8, PITPNA,
BHLHE40, RNF149, APOLD1, SNIP1, HNRNPLL, RAD23B, F2R, ARPP19, ANAPC10, CCDC82, MEX3D, LRRFIP2, ITPRIPL2, PLAAT3, SLBP, IFITM3, TENM3, PTPDC1, CTSA, FOXA1, HIF1AN, QNG1, LAMP2, MCFD2, SGPP1,
HNRNPDL, TUBB4B, SLC1A1, OAT, ZBTB7A, AHCYL1, SATB2, TRAM1, MGAT4A, GPR63, DCAF10, MAP2K4, CEP290, CSNK1G3, ARHGAP21, MRE11, GJA1, ANGEL2, RAB5B, IGF2BP1, ANKRA2, TMEM132B, GALNT7, KIAA1586, RUNX1,
IL6ST, DENND11, PCMTD2, HACD3, IGFBP3, SLC40A1, MISO1, TSLIG3A, RHOBTB1, AZIN1, SURF4, PARD6B, IMP3, NPHP3-ACAD11, PCBP2, IGF2BP3, NDFIP1, IKZF2, CCDC71L, CBX3, SCAF11, RUBCNL, PLOD1, PCDHA2, EPHA2,
MATCAP2, CNEP1R1, AC132217.2, ABCE1, MECP2, MAPK6, TAL1, IRS2, MYO1D, FZD3, LIN28B, ZFP36L1, CHL1, GPR37, PLEKHA1, NEDD4L, PRKAB2, RBMXL1, NPHP3, NEK6, CELSR1, KCNMA1, RHOT1, POLR1F, MLLT10,
EP400, SPRYD7, UBE2Z, CDC42EP3, RPS6KA3, RRAGA, STARD3NL, FAM3C, AC104472.3, MARS2, ALX4, USP25, ENOPH1, ZBTB33, MAX, TES, LGMN, MIDEAS, ATP6V1C1, UBE2E2, PEG10, CHD2, MFHAS1, KIF13A, ZNF626,
TIMM17A, VANGL1, GOPC, ZC3H11A, SLC35F1, CLTC, EGR2, SYNJ1, TIAL1, DEGS1, LCLAT1, KLHL9, SELENOI, ANKRD27, ENPP2, STEAP2, GRPEL2, PRKCI, DLD, MACIR, TEAD2, TRUB1, WASF2, SCML1, RCOR3,
POU2F1, VPS37B, HBP1, TNRC6B, ADH5, UHMK1, TMEM248, SLC39A1, PRELID3B, KCNQ3, CLOCK, CHURC1, FBXW7, MTUS1, LSM8, SIRT1, ZNF618, TOR1AIP2, KIF14, SRPK1, CMTM6, SMURF1, TRAP1, ANKRD13C, ZBTB21,
SUCO, CDV3, RERE, SPTLC2, UBE2V1, SEH1L, COL6A2, MEGF9, MAP3K1, BTBD7, CDR2, BTBD10, DCAF8, UBAP2L, TMEM158, ATL3, PBX1, GATA6, NPNT, USP3, PLXNA2, BRPF3, POLR2C, GOLGA4, QKI,
SEL1L, ARL6IP5, EPB41L5, HAS2, PCDHA12, NET1, SACS, TNFAIP1, NOL4L, KAT6A, UBQLN1, SASS6, POFUT4, PTPN1, FIZ1, SEPTIN8, PCSK6, TENT4B, DEK, ESYT2, AHR, SH3GLB1, GNG13, RGP1, RAB39B,
NUP133, RIT1, CHD9, TCF4, ATP6AP2, FAM107B, ACTR3, FLT1, OSBPL8, ARL4C, PROSER1, ATP5MC3, RNASEL, TMEM245, PPP3R1, PTPN22, UBE2W, DNAJC25-GNG10, RAB10, MAPK14, LGR4, NBN, MASTL, CENPU, DNAJB14,
LNX2, SLITRK4, ATP2B4, YWHAZ, G2E3, SLC7A6, CELSR2, RSRP1, SLC37A3, ANLN, TUSC3, CLCN3, SLC9A6, LARP4, HOXB4, SMAP2, HNRNPL, ZBTB44, S1PR1, RELT, KTI12, EEF2K, RANBP2, MTPAP, SDC2,
PTCH1, NECTIN1, APPBP2, CERT1, POLR1C, HSD17B12, IQGAP1, PSME4, TNFRSF10D, SOWAHC, NPEPPS, CDCA3, DPY19L4, AMY2B, TTC19, PGM2L1, RPL23, ZFYVE21, SHE, BTG2, CASP2, SEMA4B, CADM1, RSU1, CFAP97,
EEF1AKMT2, MAP3K2, TMEM255A, SYPL1, DENND10, CAMSAP2, TRIM4, PEDS1-UBE2V1, KIF20B, WNT5A, DPY19L3, UBE2D1, RB1, TMPO, POLDIP3, DEPDC1B, SH3GL3, ZNF736, ARRDC3, SLC7A5, DUSP11, MYBL1, ZBED6, VAMP3, RAB2A,
STT3B, ACTB, ASB3, CIC, CDK5R1, PROX1, RAPGEF1, KLHL24, SLC71A1, MBNL2, ZFAND3, PIP4K2C, RSBN1, TFPI, TRIM55, TGFA, DNAJB4, APOB, EMC4, SERINC3, HNRNPUL1, BCLAF3, SIKE1, CSNK1E, RPRD2,
KCTD21, TPBG, ATP5IF1, TGFBR3, TPP1, KCTD15, WDFY1, PAG1, ZNF326, IREB2, METTL9, BNIP3, SLC35F5, SIPA1L3, PAFAH1B1, CHIC1, PDIA4, PDS5A, TOMM20, CCNL1, TSPAN9, MARCKS, CPNE8, DNM3, ATG16L1,
DCP2, ITPRID2, SEMA7A, SYNE1, TSPAN3, AEN, HOXD8, RIMOC1, STS, PDCD10, MYT1L, ZFP36, SKP1, HOOK3, ERMP1, TBC1D8, CPEB2, GABPB2, USP31, DVL3, TMEM106B, FAR1, TMEM170B, RGS1, PRLR,
LEPROT, FREM2, CGGBP1, TIMP3, IPO5, BCAT1, CD2AP, CARNMT1, AFF1, ROCK2, ATP6V1B2, RNH1, CARD8, COP1, SNAPC3, JARID2, TRIM2, ARL8B, SLC30A1, HNRNPH2, SNX25, BMP2, RBSN, OLIG1, EVI5,
MTERF4, TNIP2, LAPTM4B, ZNF827, FJX1, DNAJB9, SPRY4, UBXN2B, YWHAG, DTL, HECTD2, NID1, CAMSAP1, TMED7-TICAM2, PCDHA5, MTDH, WWP1, EXOC8, CCSAP, KLF6, SPTLC1, PXK, CCN2, DUSP2, AGPAT5,
ZNF304, HIPK2, FABP5, HSPA4L, KLF10, NDUFS1, SAMSN1, BCOR, ZBTB6, SLC25A24, AP001273.2, RIC8B, MGAT4B, IPO8, SLC25A30, ACIN1, NTRK3, VCPKMT, LRRC58, PFN2, MANEA, LNPEP, MEIS2, RBM12, MAT2A,
MAP7D2, EPC2, CAMK2A, MAP4K3, CDC34, NBR1, KMT2C, SPAG9, VAV3, ZNF493, CAPN2, TOX, CHRM2, VEZF1, SUB1, IPO9, CTDSPL, ESYT1, GRB10, DAB2, CLCN5, ADAMTS1, TMCC1, PLXND1, TNFAIP3,
EIF2AK1, CALHM2, TFAM, MAGI1, NUP58, NFATC3, REPIN1, C6orf62, WSB2, KCNK1, CEP43, H1-0, FOXO3, SSBP1, LTAP1, SETD3, SERPINB9, RPS6KA5, KLHL7, LIN7C, STXBP5L, PDIK1L, ETV1, F3, RGS5,
RAB11A, ARID4B, SOCS4, AC019117.1, ATG2B, NR2C2, NUB1, ACSL4, MIGA1, ADAR, FKBP9, VPS26B, OSTM1, FBXO11, CDK6, EIF2S1, NHLRC3, JAG1, CENPF, PNMA2, GATM, RAB34, GDAP1, ULK1, BRWD3,
CREBBP, TMEM127, SENP5, GLI3, SLC35A5, AKAP5, AKTIP, C5orf15, PTK2B, TFRC, SLC4A7, TMED4, FAM91A1, PHLPP2, RSF1, CAAP1, ADAMTS5, ZBTB47, CCP110, FOXJ2, KRAS, ARHGEF40, ANKRD9, ARID1A, PGM2,
AC116366.1, RCBTB1, YARS1, VPS26A, PTGFRN, SNAP23, MAP2, C3orf52, MTAP, RTL8C, SAMD8, RAB22A, CAPRIN2, ZNF738, CMIP, CHST11, SASH3, DENR, RAB11FIP5, BICRAL, AGO4, ATXN7L3, HAUS8, CYP51A1, PCDHA10,
SIVA1, UBXN4, RABEP1, FBLIM1, CDKN2C, EGLN3, SNRPN, RPS6KA4, NFIA, SLC7A2, FIGN, ONECUT1, CAVIN2, CYTIP, EFHD2, N4BP1, OGT, REEP5, ATG14, HNRNPA0, CLDN11, PDGFC, CREBRF, SNX1, SART3,
DRAM1, EXOC1, PANK3, PPP2R5C, ATM, ARRDC4, KLHL28, ATXN3, PRKD3, HAS3, PAK2, NR1D2, ABCA1, RAD18, CISH, PAM, RAPGEF6, UBR3, PAPOLA, ZNF543, PALLD, MARCHF6, OXCT1, RTN4, LDLRAD4,
PSME3, PPP2R5A, SPCS3, CCDC126, COMMD2, TOPORS, CLIP4, FOXP1, SKP2, PTX3, INTS2, CSTF1, SUZ12, SLC11A2, APPL1, LANCL1, CREBZF, SMARCA1, MRFAP1, POGLUT3, FBXO3, WNK1, NFATC2IP, TUT4, RNF128,
CNOT6, CD109, NSL1, CRKL, WDR89, MRPL17, WDR44, RETREG1, BID, CRK, SLFN5, TANC1, SPOPL, PLSCR4, SEC24D, YWHAH, DSN1, DSTYK, HSPA4, AGTPBP1, E2F2, FZD7, UBE2K, B4GALT5, ZNF317,
YY1, CRY2, HYCC2, CALU, ARAP2, ZKSCAN8, JADE1, BMPR1A, RHOA, ENOX2, CCNT2, UFL1, CUL4B, JPT1, DSTN, HIPK1, GPD2, COL3A1, NCOA3, SP1, DMD, SUSD6, RYR2, MEF2A, TOGARAM1,
PTPRB, NCKAP1, PABIR2, FNDC3B, ZCCHC8, PTPN4, RINT1, MID1IP1, ZSCAN12, PCGF5, PAWR, RFC5, SLC8A1, NFAT5, CHML, PHC2, ZMYND11, HECA, STK4, SPOCK2, AK3, GCC2, OTUD4, NIBAN2, STARD13,
CDC73, CKAP2L, MRPL58, PIBF1, ZNF513, SLC7A11, HSPA8, SETD2, BLCAP, SLC25A37, ADSS2, RAPGEF4, JAG2, ANP32E, SLC15A4, ATP1A2, ZHX1, GLUL, MMS22L, WBP4, PRKACB, FGF12, RNF217, TNRC6A, PTPRE,
MACROH2A1, FGD6, ANKIB1, SERP1, LEPR, GNG10, LYPLA1, SLC38A9, LXN, RAPGEF2, PAPOLG, RAP1A, RNF38, RGL1, SPCS1, CAPN10, RP2, ATP8B1, SPECC1, LONRF1, MKLN1, MDM4, CAPZA1, SPIN1, BRWD1,
CDK19, POLR2F, SLAIN2, RAD21, HSPA13, CALM2, UBE3C, KPNA6, ARHGAP29, GLO1, TBK1, URI1, MRI1, ACOT7, SORBS1, RAB23, TRAPPC10, CXXC1, KPNA1, CEP55, GAS1, EPHA5, INPP4A, FNBP1L, TRAPPC8,
FBXO8, AMMECR1L, FGFR1OP2, GOLPH3, OXSR1, CDC42BPB, SPRY2, ARFGAP3, NRBP1, ARFGEF1, CDC50A, UBE2E3, RETREG2, ZFAND5, HMGA2, SNRPD1, KLF11, RAB18, FAM217B, U2SURP, RNF145, RBBP7, CDK17, DNMT1, BAMBI,
MBP, IRF9, NAA50, TMEM109

microRNA: hsa-miR-142-5p
